Organism: Mus musculus
Source: miEAA, miRTarBase mature

microRNAs (1):
- mmu-miR-503-5p

microRNA set: Fshr
